Compound: amodiaquine
Species: Homo sapiens
Database: DSigDB
Evidence: PubChem bioassay activity

Targets (3):
- DRD1 (dopamine receptor D1)
- SLC5A7 (solute carrier family 5 member 7)
- SMARCA2 (SWI/SNF related BAF chromatin remodeling complex subunit ATPase 2)
